Organism: Mus musculus
Source: MSigDB 2026.2.Mm, Mammalian Phenotype Ontology

Members (5):
Bhlhe22 Hoxb1 Mnx1 Nkx2-9 Prdm8

Set: MP_ABNORMAL_MOTOR_NEURON_AXON_GUIDANCE
any anomaly in the signaling mechanisms that allow precise navigation and connections of motor neuron axonal growth cones to effector tissues
Exact source: MP:0014747
